# FOXK1 (forkhead box K1)

Organism: Homo sapiens
Source: ChEA3 tissue library, cervix
Content: genes co-expressed with the factor in samples of this tissue

Co-expressed genes (300):
RREB1, TRAPPC12, GAK, AKT2, PRRC2B, LIPE, ARID1A, MICALL2, SPDYE16, MTCL2, HSPG2, PACS2, PTPN14, PDXK, GATAD2B, RAB37, PKNOX2, RNF168, RP11-539G18.1, TNRC18, ZC3H11D, WI2-89927D4.1, VPS53, EHMT1, SLC7A1,
PTPRS, KLC1, FBXO15, CELSR1, CDC42BPB, SLC38A9, PLEKHG3, ADCY7, PPP1R12B, YBX1P7, LTB4R2, KDM4B, KMT2D, HTT, NFIC, ADGRG1, CIT, NLRC5, DGKZ, CCDC85C, KDM2A, DIDO1, ZC3H4, POU2F1, RAI1,
TSC2, SZT2, AGRN, RDH16, PLXNA3, SLC36A1, ATP9A, SPTLC3, TET3, CHCHD2P11, ZACN, CSTPP1, LTB4R, U51561.1, MAPK9, SEC16A, MLLT6, SMPD4, TTLL5, TRRAP, DMWD, RP11-20L24.1, ARHGEF1, TRIM56, RAD54L2,
MED16, KCNC4, ERBB2, MECP2, INTS1, PHLDB1, LPP, GTPBP1, PCSK7, ADGB, YRDCP2, HIVEP3, KIAA1671, ABCD4, SLC22A23, RP4-687K1.2, PRR15L, RP11-192H23.4, TNRC6B, RP1-34B20.21, TMEM41A, SFI1, RP11-351O1.3, CCDC88B, CBFA2T2,
MLXIP, H2AC19, TTC7A, NPHP4, MARK2, COL27A1, WNK2, RASEF, FCRL5, PRRC2A, AARS2, NOS1AP, EXOSC6, ABCC10, TMEM201, AAK1, CLN6, STAG3L3, MAST3, TTYH3, MAU2, CELSR3, KDM3B, CYP3A5, UNC13D,
DNM1, BRF1, TGFB1, CFAP157, TMC2, ZNF514, RP11-188C12.2, SRGAP1, NOTCH1, EVPL, SNX27, PARP15, TSHZ2, PI4KA, H4C11, ADCY9, ACTN4, SSXP10, CASP2, PPEF2, PLEKHM1, RP11-43D4.2, CD6, AC073333.1, STARD9,
RP3-509L4.3, TNK2, POU5F1P4, NPLOC4, ZNF592, NCKAP5L, EPHB4, RBM14, VAMP2, FNTAP2, ALK, RPL7P21, DTX2P1, NOL9, EMC3-AS1, ARHGAP35, PLXNB1, ACSF3, CD5, ATXN3, H2BC9, ERBB3, CHD7, PGS1, SCRIB,
CIC, RP11-243J16.8, RP11-295B17.6, FADS3, TFAP4, GYG2P1, CABIN1, ARHGAP23, NUTM2G, NRSN1, ARHGEF10L, ATAD3B, H2BC17, RP11-11M20.2, HRNR, ADNP, LETM1, CTB-152G17.5, GOLGA3, NBEAL2, AXL, RP11-1007J8.1, TRIM41, TBCD, EIF4G1,
NSD2, AOPEP, UBAP2, RP11-395P16.1, SHROOM1, SLC20A2, BAP1, REDIC1, H3C2, LINC02898, GSE1, AC004893.10, SLC48A1, MAP3K6, ZZEF1, ZBTB12BP, ZNF652, FZR1, TP53, SLC12A9, LIPC, ZNF75A, LIG1, MYORG, IGF1R,
KAT7, FCHSD1, MELTF, LRRC4, TPST2P1, AC067940.1, CTC1, RP11-592P9.3, PHRF1, LARP1, RP11-615I2.3, H1-3, RP11-1H8.4, AL136097.1, ANKMY1, DCAKD, ARIH1, LRSAM1, MGRN1, ALDH16A1, NCAPH2, MASP2, RP1-224A6.8, RBM20, PCNX2,
KPNB1, MTRFR, SLC35H1, TCIRG1, CCDC134, GP6, ARHGEF11, KLF15, PPP1R37, TRIM4, DTX2, KLHL25, NOL4L, BRD4, TYK2, CYP2D6, SBF1, MYH7B, SLC1A5, CUX1, CCDC88C, EP400, SH3TC1, MAD1L1, LCLAT1,
ANKRD13D, INCENP, RGR, TRAJ50, SH3GL1P1, HECTD4, POLR1A, AC074375.1, ERVW-1, PLXNA1, POLHP1, TBC1D10A, TBC1D10C, CPSF1, PKP3, GNG3, CEP170B, MMS22L, DHRS1, HMGB1P23, RNF213, AL356289.1, AHNAK2, IQCF2, SHISA9
